Disease: nephritis
Species: Mus musculus
Database: Rat Genome Database disease ontology annotations
Description: A kidney disease that is characterized by an inflammation of the kidneys.
Identifier: DOID:10952
Synonyms: nephritides
Parent terms: is a kidney disease; is a Inflammation
Child terms with annotated genes: lupus nephritis (53); interstitial nephritis (51); Alport syndrome (16); pyelitis (23); glomerulonephritis (368); Hypertensive Nephropathy (13)
Further genes annotated only to more specific terms: 380
Evidence codes: IAGP association of genotype and phenotype; IDA direct assay; IEP expression pattern; IMP mutant phenotype; ISO sequence orthology

Genes annotated directly (41):
- Ifng (interferon gamma): ISO PMID:22752353
- Myo1e (myosin IE): ISO from ClinVar PMID:28492532
- Itga4 (integrin alpha 4): treatment, ISO PMID:9773789
- Lepr (leptin receptor): ISO from CTD PMID:29988851
- Lgals3 (lectin, galactose binding, soluble 3): ISO from CTD PMID:11044214
- Serpinb7 (serine (or cysteine) peptidase inhibitor, clade B, member 7): ISO PMID:11473647
- Ptk2b (PTK2 protein tyrosine kinase 2 beta): treatment, ISO PMID:25176084
- Plau (plasminogen activator, urokinase): ISO from CTD PMID:12671112
- Bdkrb1 (bradykinin receptor, beta 1): IMP PMID:18809736
- Ccl3 (C-C motif chemokine ligand 3): ISO PMID:21370451
- H2-M2 (histocompatibility 2, M region locus 2): ISO from CTD PMID:3084782
- Lgals1 (lectin, galactose binding, soluble 1): ISO from CTD PMID:11044214
- mt-Atp8 (ATP synthase 8, mitochondrial): susceptibility, IAGP PMID:19759059
- Ptk2 (PTK2 protein tyrosine kinase 2): treatment, ISO PMID:25176084
- Alb (albumin): ISO from CTD PMID:161594
- Smad7 (SMAD family member 7): ISO PMID:11170839
- Mtor (mechanistic target of rapamycin kinase): IMP PMID:22696604
- Ccl2 (C-C motif chemokine ligand 2): ISO PMID:24414608
- Ccnd2 (cyclin D2): ISO PMID:15654821
- Foxc2 (forkhead box C2): ISO PMID:15523639
- Col4a5 (collagen, type IV, alpha 5): ISO from ClinVar PMID:25741868
- Itgam (integrin alpha M): IMP PMID:21900205
- Ace (angiotensin I converting enzyme): susceptibility, ISO PMID:22895845
- Parp1 (poly (ADP-ribose) polymerase family, member 1): ISO PMID:16461442
- Edn1 (endothelin 1): treatment, ISO PMID:9176845
- Cxcr2 (C-X-C motif chemokine receptor 2): ISO PMID:11313419
- Itgal (integrin alpha L): treatment, ISO PMID:8773354
- Icam1 (intercellular adhesion molecule 1): treatment, ISO PMID:8773354
- Fas (Fas cell surface death receptor): ISO from CTD PMID:26590112
- Cyp2j9 (cytochrome P450, family 2, subfamily j, polypeptide 9): ISO PMID:25840911
- Casp8 (caspase 8): treatment, ISO PMID:28039298
- Agtr1a (angiotensin II receptor, type 1a): ISO PMID:12077487
- Smad6 (SMAD family member 6): ISO PMID:11170839
- Cyp1a1 (cytochrome P450, family 1, subfamily a, polypeptide 1): IEP PMID:21907489
- Ccr5 (C-C motif chemokine receptor 5): ISO from CTD PMID:26055553
- Snrpd1 (small nuclear ribonucleoprotein D1): IDA PMID:11771960
- Il4 (interleukin 4): ISO PMID:7967345
- Itgb2 (integrin beta 2): treatment, ISO PMID:8773354
- Nos3 (nitric oxide synthase 3, endothelial cell): susceptibility, ISO PMID:22895845
- Lgals9 (lectin, galactose binding, soluble 9): ISO from CTD PMID:11044214
- Fcgr4 (Fc receptor, IgG, low affinity IV): IMP PMID:16520389
